Gustatory seizure
Homo sapiens, DisGeNET, all sources

UMLS: C0422854
Class: Sign or Symptom

Score 0.3 or more (101):
- ABAT (4-aminobutyrate aminotransferase)
- ACAT1 (acetyl-CoA acetyltransferase 1)
- ACHE (acetylcholinesterase (Yt blood group))
- ADCYAP1 (adenylate cyclase activating polypeptide 1)
- ADORA2A (adenosine A2a receptor)
- ADRA1B (adrenoceptor alpha 1B)
- AGT (angiotensinogen)
- ALAD (aminolevulinate dehydratase)
- ALPL (alkaline phosphatase, biomineralization associated)
- APEX1 (apurinic/apyrimidinic endodeoxyribonuclease 1)
- APOE (apolipoprotein E)
- ATP7A (ATPase copper transporting alpha)
- BCHE (butyrylcholinesterase)
- BDNF (brain derived neurotrophic factor)
- CAT (catalase)
- CCK (cholecystokinin)
- CHAT (choline O-acetyltransferase)
- CHRM1 (cholinergic receptor muscarinic 1)
- CHRNA3 (cholinergic receptor nicotinic alpha 3 subunit)
- CHRNA4 (cholinergic receptor nicotinic alpha 4 subunit)
- CHRNA5 (cholinergic receptor nicotinic alpha 5 subunit)
- CHRNA7 (cholinergic receptor nicotinic alpha 7 subunit)
- CHRNB4 (cholinergic receptor nicotinic beta 4 subunit)
- CLU (clusterin)
- ABCC2 (ATP binding cassette subfamily C member 2)
- CNR1 (cannabinoid receptor 1)
- CRH (corticotropin releasing hormone)
- CYP11A1 (cytochrome P450 family 11 subfamily A member 1)
- DRD1 (dopamine receptor D1)
- DRD2 (dopamine receptor D2)
- DRD3 (dopamine receptor D3)
- FAAH (fatty acid amide hydrolase)
- FGF2 (fibroblast growth factor 2)
- FOXG1 (forkhead box G1)
- FOS (Fos proto-oncogene, AP-1 transcription factor subunit)
- GABRA5 (gamma-aminobutyric acid type A receptor subunit alpha5)
- GAD2 (glutamate decarboxylase 2)
- GAMT (guanidinoacetate N-methyltransferase)
- GNB3 (G protein subunit beta 3)
- GRIK1 (glutamate ionotropic receptor kainate type subunit 1)
- HTR1A (5-hydroxytryptamine receptor 1A)
- HTR1B (5-hydroxytryptamine receptor 1B)
- IDH2 (isocitrate dehydrogenase (NADP(+)) 2)
- IFNB1 (interferon beta 1)
- IL1B (interleukin 1 beta)
- IL6 (interleukin 6)
- IMPA1 (inositol monophosphatase 1)
- INS (insulin)
- KCNA2 (potassium voltage-gated channel subfamily A member 2)
- KCNJ11 (potassium inwardly rectifying channel subfamily J member 11)
- KCNQ2 (potassium voltage-gated channel subfamily Q member 2)
- LEP (leptin)
- LETM1 (leucine zipper and EF-hand containing transmembrane protein 1)
- MECP2 (methyl-CpG binding protein 2)
- MT3 (metallothionein 3)
- NGF (nerve growth factor)
- NGFR (nerve growth factor receptor)
- NOS1 (nitric oxide synthase 1)
- NOS2 (nitric oxide synthase 2)
- NPY (neuropeptide Y)
- OPRK1 (opioid receptor kappa 1)
- OPRM1 (opioid receptor mu 1)
- OXT (oxytocin/neurophysin I prepropeptide)
- PAM (peptidylglycine alpha-amidating monooxygenase)
- PDYN (prodynorphin)
- POLG (DNA polymerase gamma, catalytic subunit)
- POMC (proopiomelanocortin)
- PRKCD (protein kinase C delta)
- PTGS2 (prostaglandin-endoperoxide synthase 2)
- PVALB (parvalbumin)
- REST (RE1 silencing transcription factor)
- SLC1A1 (solute carrier family 1 member 1)
- SLC2A1 (solute carrier family 2 member 1)
- SLC6A1 (solute carrier family 6 member 1)
- SLC6A2 (solute carrier family 6 member 2)
- SLC8A1 (solute carrier family 8 member A1)
- SLC8A3 (solute carrier family 8 member A3)
- SOD2 (superoxide dismutase 2)
- SST (somatostatin)
- SSTR2 (somatostatin receptor 2)
- CDKL5 (cyclin dependent kinase like 5)
- SYN2 (synapsin II)
- TBCD (tubulin folding cofactor D)
- TCF4 (transcription factor 4)
- TRH (thyrotropin releasing hormone)
- TSC1 (TSC complex subunit 1)
- TSC2 (TSC complex subunit 2)
- SLC30A1 (solute carrier family 30 member 1)
- MPDZ (multiple PDZ domain crumbs cell polarity complex component)
- NRP2 (neuropilin 2)
- SIGMAR1 (sigma receptor chaperone 1)
- PNKP (polynucleotide kinase 3'-phosphatase)
- GHRL (ghrelin and obestatin prepropeptide)
- RBFOX1 (RNA binding fox-1 homolog 1)
- CNNM2 (cyclin and CBS domain divalent metal cation transport mediator 2)
- PLPPR1 (phospholipid phosphatase related 1)
- SLC17A7 (solute carrier family 17 member 7)
- SLC12A5 (solute carrier family 12 member 5)
- MIB1 (MIB E3 ubiquitin protein ligase 1)
- PIGM (phosphatidylinositol glycan anchor biosynthesis class M)
- HCN1 (hyperpolarization activated cyclic nucleotide gated potassium channel 1)

Score 0.1 to 0.3 (1):
ABCB1
